# COPI-coated vesicle membrane

Organism: Saccharomyces cerevisiae S288C
Source: Gene Ontology annotations
Aspect: cellular component
Evidence codes: IDA direct assay; IEA electronic annotation

The lipid bilayer surrounding a COPI-coated vesicle.

Genes annotated directly (2):
- MST27 (DUP240 family protein MST27): located in, IDA PMID:12925749; IEA
- MST28 (DUP240 family protein MST28): located in, IDA PMID:12925749; IEA

Genes annotated directly: located in, IEA (11):
COP1, EXP1, PSG1, RET2, RET3, SEC21, SEC26, SEC27, SEC28, SEC7, YMD8

Complexes and other annotated entities (1):
- MST27-MST28 vesicle formation complex: located in, IDA PMID:12925749

Further genes annotated to more specific terms (5):
SEC22 UFE1 USE1 GLO3 SEC20

Identifier: GO:0030663
Synonyms: COPI coated vesicle membrane
Parent terms: is a Golgi-associated vesicle membrane; is a coated vesicle membrane; part of COPI-coated vesicle
Child terms with annotated genes: Golgi to ER transport vesicle membrane (4); COPI vesicle coat (8)
